# TG(20:1(11Z)/14:0/20:3(5Z,8Z,11Z))

Organism: Homo sapiens
Source: Harmonizome dataset HMDB Metabolites of Enzymes
Set type: metabolite
Association: protein-metabolite associations by manual literature curation
Measurement: association by literature curation

Genes (34):
- APOA1 (apolipoprotein A1)
- APOA4 (apolipoprotein A4)
- APOA5 (apolipoprotein A5)
- APOB (apolipoprotein B)
- APOC3 (apolipoprotein C3)
- APOE (apolipoprotein E)
- CD36 (CD36 molecule (CD36 blood group))
- CEL (carboxyl ester lipase)
- CES1 (carboxylesterase 1)
- CETP (cholesteryl ester transfer protein)
- CPT1A (carnitine palmitoyltransferase 1A)
- CPT1B (carnitine palmitoyltransferase 1B)
- CPT2 (carnitine palmitoyltransferase 2)
- DGAT1 (diacylglycerol O-acyltransferase 1)
- DGAT2 (diacylglycerol O-acyltransferase 2)
- LIPA (lipase A, lysosomal acid type)
- LIPC (lipase C, hepatic type)
- LIPE (lipase E, hormone sensitive type)
- LIPF (lipase F, gastric type)
- LIPG (lipase G, endothelial type)
- LPL (lipoprotein lipase)
- MGLL (monoglyceride lipase)
- MOGAT1 (monoacylglycerol O-acyltransferase 1)
- MOGAT2 (monoacylglycerol O-acyltransferase 2)
- MOGAT3 (monoacylglycerol O-acyltransferase 3)
- MTTP (microsomal triglyceride transfer protein)
- P4HB (prolyl 4-hydroxylase subunit beta)
- PLB1 (phospholipase B1)
- PNLIP (pancreatic lipase)
- PNLIPRP1 (pancreatic lipase related protein 1)
- PNLIPRP2 (pancreatic lipase related protein 2 (gene/pseudogene))
- PNPLA3 (patatin like domain 3, 1-acylglycerol-3-phosphate O-acyltransferase)
- PNPLA4 (patatin like domain 4, phospholipase and triacylglycerol lipase)
- SLC27A1 (solute carrier family 27 member 1)

Link: http://www.hmdb.ca/metabolites/HMDB50301
